# EBF4 (EBF transcription factor 4)

Organism: Homo sapiens
Source: ChEA3 tissue library, liver
Content: genes co-expressed with the factor in samples of this tissue

Co-expressed genes (300):
SLC1A3, PRSS46P, PLEKHH1, FLRT3, CRELD1, TBC1D3K, PKDCC, MAGED4B, HNRNPA1P27, SPINT1, AFP, COL4A6, COL4A5, SPINK1, CLSTN3, CXCL17, PDIA4, CASK, CEACAM19, CAPRIN2, RP11-420K14.1, CAPN12, LGI4, RAB15, HSP90B1,
S100A13, ANAPC4, PDIA6, GPC3, ZNF204P, MS4A18, DRAXINP1, AK4, PDIA3, GGTLC5P, MAGED1, HYOU1, HSPA5, VN1R51P, GGT3P, RGL3, OCLN, MANF, ASXL1, FYRD1, HS6ST2, RAB17, DUSP13B, TSPYL2, ZNF558,
FAM193B, ESRP1, PRKCSH, RPRM, ZMYM3, SMARCA1, ZNF761, ZG16, TOP3B, TMEM50B, OFD1, DNAJB11, PTPRM, RP5-1187M17.10, CRELD2, LCN9, PGF, KLB, RFX6, LAMA1, CPT1B, AKAP17A, MST1, PDCL3P4, AC226119.4,
FAM9A, IGSF3, OR8Q1P, MOV10, GGA3, PWWP3B, MOSPD1, MERTK, AFDN, ACAP3, GAS2L1P2, PDIA5, ATP2A2, BCORL1, MIA-RAB4B, NRDC, ZNF223, SCMH1, KCND1, TCF7L1, OTX2, OOSP2, ZNF177, WASH6P, FLRT2,
NECTIN2, MYO3A, F11R, GOLM1, CTD-2331H12.5, MBD1, AP1G2, NAP1L4P1, PHF8, CHKB-CPT1B, SLC25A36, SCAP, IHH, ZNF160, OVOL2, GRIPAP1, WASH2P, MOGS, PARM1, HNRNPA1P64, AC013268.3, HOOK2, STX3, FMOD, NUCB1,
CH17-248H7.2, BRICD5, ZBTB40, RCBTB1, TAF1C, ZDHHC9, HERPUD1, PI4KAP2, C5, SLC29A2, SYTL5, GBF1, HOOK3, JADE3, ZNF165, LTK, ALOX15B, ANO9, AC078899.3, CNKSR1, CLDN18, OCRL, SSXP10, CAPN14, PLXNA3,
BATF3, H2AP, P2RY6, CYMP, SYT6, CALR, NEU1, GANAB, DAGLA, SEMA6A, KDM5C, GGTLC3, RRBP1, SIPA1L1, ZNF211, REEP1, SKIC2, DOCK3, TRPV6, NINL, PVR, FGB, TMED9, SALL4, HEPH,
CGN, ZSCAN12P1, CCDC120, SLC25A29, MSTO1, RP11-560L11.1, PRSS45P, HMGB3P31, CBX3P6, PRDX4, VANGL2, ATP9A, APBB1, ZNF189, TRNP1, ZSCAN4, ABCA7, BIN1, RP3-407E4.2, CTD-2503O16.1, SLC26A11, ZNF614, ENTREP2, TNFRSF10B, CDC42BPG,
DMRTC1B, SOAT2, CCNL2, DCAF5, CDX2, ATG4B, KPNA3, ALPK3, PTOV1, UBE2Q2, RP11-417L14.1, GSTA8P, MOB3B, POFUT2, SLC12A4, CLDN6, MSTO2P, ACADVL, TFCP2L1, MAPK8IP3, BCAM, CAMSAP3, TBL1X, EPCAM, SERPINA7,
FZD5, VSTM5, RFPL3, EGFL8, GBA2, LL0XNC01-131B10.2, CACNA1F, RP11-114H24.2, CDH1, ERP44, MIS12, ISX, UNC93A, NFRKB, RAB5B, MEP1A, FAM219B, TYRO3, LMTK3, SURF4, RCC2P6, SUPT5H, EDA, RGPD6, STT3A,
MIER3, ACSL4, MUTYH, TMEM164, NSUN7, F2RL1, UBA1, TBC1D3L, MORF4L2, PHF1, DDOST, WDR6, DNAJC3, HIF3A, NEDD4L, ST8SIA2, RPN2, LAMB2, SOS1, FOXP4, RBM6, TMEM94, AP3D1, OTUD5, GOLGA6L4,
DDIT3, CNOT11, RNF215, GUSB, LHFPL2, TOP6BL, MYRFL, C1QL2, MANBA, PRPF39, IGF2BP2, GATA4, GRIP1, LMBR1L, CNOT3, CDK11A, ERP29, ZNF391, TCAF1, FNBP4, CLEC18C, ASB12, EDA2R, ELP1, SEC31A
